negative regulation of macrophage derived foam cell differentiation (GO:0010745)
Homo sapiens, miEAA, GO Annotations indirect mature

microRNAs (172):
hsa-miR-4632-5p, hsa-miR-6134, hsa-miR-4756-5p, hsa-miR-22-3p, hsa-miR-519c-3p, hsa-miR-320e, hsa-miR-302a-3p, hsa-miR-4426, hsa-miR-1292-3p, hsa-miR-4699-5p, hsa-miR-4647, hsa-miR-194-3p, hsa-miR-4697-3p, hsa-miR-378g, hsa-miR-7106-5p, hsa-miR-4252, hsa-miR-450a-1-3p, hsa-miR-4667-5p, hsa-miR-449b-5p, hsa-miR-3913-5p, hsa-miR-5196-5p, hsa-miR-9-5p, hsa-miR-1273h-5p, hsa-miR-3175, hsa-miR-509-3-5p,
hsa-miR-3616-3p, hsa-miR-8085, hsa-miR-6785-5p, hsa-miR-1343-5p, hsa-miR-3689c, hsa-miR-204-5p, hsa-miR-4753-3p, hsa-miR-10b-5p, hsa-miR-6797-5p, hsa-miR-1178-5p, hsa-miR-335-5p, hsa-miR-6089, hsa-miR-1249-5p, hsa-miR-33b-3p, hsa-miR-3689b-3p, hsa-miR-30e-3p, hsa-miR-124-3p, hsa-miR-4284, hsa-miR-613, hsa-miR-27a-5p, hsa-miR-7-5p, hsa-miR-607, hsa-miR-130b-5p, hsa-miR-381-3p, hsa-miR-6513-5p,
hsa-miR-27a-3p, hsa-miR-4728-5p, hsa-miR-3165, hsa-miR-155-5p, hsa-miR-3122, hsa-miR-192-5p, hsa-miR-4651, hsa-miR-6129, hsa-miR-92b-3p, hsa-miR-6731-5p, hsa-miR-4700-5p, hsa-miR-106b-5p, hsa-miR-33a-3p, hsa-miR-30c-1-3p, hsa-miR-149-3p, hsa-miR-1184, hsa-miR-7977, hsa-miR-486-3p, hsa-miR-6883-5p, hsa-miR-891a-5p, hsa-miR-548d-5p, hsa-miR-615-3p, hsa-miR-335-3p, hsa-miR-509-5p, hsa-miR-3689a-3p,
hsa-let-7a-5p, hsa-miR-7854-3p, hsa-miR-93-5p, hsa-miR-20a-5p, hsa-miR-34a-5p, hsa-miR-1305, hsa-miR-215-5p, hsa-miR-34c-5p, hsa-miR-5006-5p, hsa-miR-26a-5p, hsa-let-7c-5p, hsa-miR-3150a-3p, hsa-miR-320a-3p, hsa-miR-136-5p, hsa-miR-939-5p, hsa-miR-129-5p, hsa-miR-6514-3p, hsa-miR-6788-5p, hsa-miR-449a, hsa-miR-4418, hsa-miR-214-5p, hsa-miR-21-5p, hsa-miR-148a-5p, hsa-miR-6735-5p, hsa-miR-4747-5p,
hsa-miR-4731-5p, hsa-miR-887-5p, hsa-miR-338-3p, hsa-miR-519d-3p, hsa-miR-6778-5p, hsa-miR-6780a-5p, hsa-miR-1-3p, hsa-miR-30b-3p, hsa-miR-548c-3p, hsa-miR-6879-5p, hsa-miR-5693, hsa-miR-6878-5p, hsa-miR-942-5p, hsa-miR-126-3p, hsa-miR-3689d, hsa-miR-6825-5p, hsa-miR-4436b-3p, hsa-miR-6133, hsa-miR-5692a, hsa-miR-4739, hsa-miR-4779, hsa-miR-130a-3p, hsa-miR-6799-5p, hsa-miR-138-5p, hsa-miR-8089,
hsa-miR-6851-5p, hsa-miR-98-5p, hsa-miR-383-3p, hsa-miR-6811-3p, hsa-miR-24-3p, hsa-miR-26b-5p, hsa-miR-608, hsa-miR-7156-3p, hsa-miR-6127, hsa-miR-128-3p, hsa-miR-4662b, hsa-miR-17-3p, hsa-miR-363-5p, hsa-miR-27b-3p, hsa-miR-9-3p, hsa-miR-196a-5p, hsa-let-7b-5p, hsa-miR-6756-5p, hsa-miR-4510, hsa-miR-196b-5p, hsa-miR-32-5p, hsa-miR-4755-3p, hsa-miR-142-3p, hsa-miR-130b-3p, hsa-miR-33b-5p,
hsa-miR-6745, hsa-miR-218-5p, hsa-miR-30c-5p, hsa-miR-206, hsa-miR-30a-5p, hsa-miR-1233-5p, hsa-miR-20b-5p, hsa-miR-33a-5p, hsa-miR-6757-5p, hsa-miR-1321, hsa-miR-6130, hsa-miR-3671, hsa-miR-6763-5p, hsa-miR-141-3p, hsa-miR-19a-3p, hsa-miR-3202, hsa-miR-17-5p, hsa-miR-30c-2-3p, hsa-miR-6779-5p, hsa-miR-7843-5p, hsa-miR-19b-3p, hsa-miR-6766-5p
